establishment of skin barrier
Macaca mulatta, Gene Ontology annotations

Establishment of the epithelial barrier, the functional barrier in the skin that limits its permeability.

Identifier: GO:0061436
Parent terms: is a skin epidermis development
Aspect: biological process
Evidence codes: IBA biological aspect of ancestor; IEA electronic annotation

Genes annotated directly (1):
- A0A5F8A465: involved in, IBA; IEA

Genes annotated directly: involved in, IEA (22):
DSC1 CLDN1 IL18 ALOX12B NXPE3 PNPLA1 ALOXE3 CLDN4 FA2H KRT16 HDAC3 KLF4 CYSRT1 ALOX12 KDF1 GRHL3 TMEM79 PLEC LSR SFN UGCG TP63
